response to retinoic acid
Homo sapiens, Harmonizome dataset GO Biological Process Annotations 2023

Any process that results in a change in state or activity of a cell or an organism (in terms of movement, secretion, enzyme production, gene expression, etc.) as a result of a retinoic acid stimulus. (Gene Ontology, GO_0032526)

Link: http://amigo.geneontology.org/amigo/term/GO_0032526
Set type: biological process
Association: gene-biological process associations from curated gene annotations
Measurement: association by literature curation

Genes (61):
- HTRA2 (HtrA serine peptidase 2)
- MEIOSIN (meiosis initiator)
- GSK3B (glycogen synthase kinase 3 beta)
- ALDH1A2 (aldehyde dehydrogenase 1 family member A2)
- CREB1 (cAMP responsive element binding protein 1)
- WNT5A (Wnt family member 5A)
- STRA8 (stimulated by retinoic acid 8)
- WNT8A (Wnt family member 8A)
- TWF2 (twinfilin actin binding protein 2)
- FZD4 (frizzled class receptor 4)
- TRIM16 (tripartite motif containing 16)
- WNT7B (Wnt family member 7B)
- POLR2D (RNA polymerase II subunit D)
- GATA6 (GATA binding protein 6)
- SNW1 (SNW domain containing 1)
- ABL2 (ABL proto-oncogene 2, non-receptor tyrosine kinase)
- WNT2 (Wnt family member 2)
- SOX9 (SRY-box transcription factor 9)
- WNT3 (Wnt family member 3)
- RORB (RAR related orphan receptor B)
- BRINP3 (BMP/retinoic acid inducible neural specific 3)
- WNT5B (Wnt family member 5B)
- PTK6 (protein tyrosine kinase 6)
- WNT8B (Wnt family member 8B)
- OVCA2 (OVCA2 serine hydrolase domain containing)
- RET (ret proto-oncogene)
- ZNF35 (zinc finger protein 35)
- ACER2 (alkaline ceramidase 2)
- WNT9A (Wnt family member 9A)
- AQP3 (aquaporin 3 (Gill blood group))
- PAX2 (paired box 2)
- WNT3A (Wnt family member 3A)
- PTK2B (protein tyrosine kinase 2 beta)
- RXRB (retinoid X receptor beta)
- SETX (senataxin)
- ASCL1 (achaete-scute family bHLH transcription factor 1)
- TMEM161A (transmembrane protein 161A)
- PTK7 (protein tyrosine kinase 7 (inactive))
- CTSH (cathepsin H)
- FZD7 (frizzled class receptor 7)
- RARG (retinoic acid receptor gamma)
- EPHA3 (EPH receptor A3)
- LYN (LYN proto-oncogene, Src family tyrosine kinase)
- WNT9B (Wnt family member 9B)
- AQP1 (aquaporin 1 (Colton blood group))
- TBX1 (T-box transcription factor 1)
- WNT6 (Wnt family member 6)
- WNT10B (Wnt family member 10B)
- WNT11 (Wnt family member 11)
- RXRA (retinoid X receptor alpha)
- FZD10 (frizzled class receptor 10)
- NDUFA13 (NADH:ubiquinone oxidoreductase subunit A13)
- HSD17B2 (hydroxysteroid 17-beta dehydrogenase 2)
- MICB (MHC class I polypeptide-related sequence B)
- ATM (ATM serine/threonine kinase)
- TESC (tescalcin)
- RARA (retinoic acid receptor alpha)
- LTK (leukocyte receptor tyrosine kinase)
- CDKN2D (cyclin dependent kinase inhibitor 2D)
- RXRG (retinoid X receptor gamma)
- ASXL1 (ASXL transcriptional regulator 1)
